# BIOCARTA_P35ALZHEIMERS_PATHWAY

Organism: Mus musculus
Source: MSigDB 2026.2.Mm, BioCarta pathways

Deregulation of CDK5 in Alzheimers Disease. Cyclin-dependent kinase 5 (cdk5), a multi-functional kinase, and its neuron-specific activator p35 are required for neurite outgrowth and cortical lamination. Proteolytic cleavage of p35 produces p25, which accumulates in the brains of patients with Alzheimer's disease. Conversion of p35 to p25 causes prolonged activation and mislocalization of cdk5 and the hyperphosphorylates tau, leading to the formation of paired helical filaments and promotes apoptosis. In cultured primary cortical neurons, excitotoxins, hypoxic stress and calcium influx induce the production of p25. In fresh brain lysates, addition of calcium can stimulate cleavage of p35 to p25. Specific inhibitors of calpain1, effectively inhibit the calcium-induced cleavage of p35. In vitro, calpain1 directly cleaves p35 to release a fragment with relative molecular mass 25,000. Application of the amyloid beta-peptide A beta induces the conversion of p35 to p25 in primary cortical neurons. Inhibition of cdk5 or calpain activity reduces cell death in A beta-treated cortical neurons. These observations indicate that cleavage of p35 to p25 by calpain may be involved in the pathogenesis of Alzheimer's disease. GSK3B also phosphoryklates tau but does not induce hyperphosphorylation in response to calpain activating stimuli. Additionally down-regulation or inhibition of PP2A increases the hyper-phosphorylation of tau.

Members (6):
Capn1, Capns1, Cdk5, Cdk5r1, Gsk3b, Ppp2ca
